Organism: Homo sapiens
Source: Harmonizome dataset GeneRIF Biological Term Annotations
Set type: biological term
Association: gene-biological term associations from literature-supported statements describing functions of genes
Measurement: association by literature curation

Genes (5):
FBXO9, CILK1, RPTOR, MAK, CDK20

Set: ick
intestinal cell (MAK-like) kinase. Eukaryotic protein kinases are enzymes that belong to a very extensive family of proteins which share a conserved catalytic core common with both serine/threonine and tyrosine protein kinases. This gene encodes an intestinal serine/threonine kinase harboring a dual phosphorylation site found in mitogen-activating protein (MAP) kinases. The protein localizes to the intestinal crypt region and is thought to be important in intestinal epithelial cell proliferation and differentiation. Alternative splicing has been observed at this locus and two variants, encoding the same isoform, have been identified. [provided by RefSeq, Jul 2008] (NCBI Entrez Gene Database, 22858)
